Organism: Xenopus tropicalis
Source: Gene Ontology annotations
Aspect: cellular component
Evidence codes: IEA electronic annotation

Genes annotated directly: part of, IEA (4):
col4a2 col4a1 col4a5 col4a6

Further genes annotated to more specific terms (11):
col9a2, col1a2, col7a1, col5a2, col1a1, col6a6, col9a3, otol1, col6a5, col3a1, col9a1

GO term: collagen trimer
A protein complex consisting of three collagen chains assembled into a left-handed triple helix. These trimers typically assemble into higher order structures.
Identifier: GO:0005581
Parent terms: is a protein-containing complex
Child terms with annotated genes: fibrillar collagen trimer (4); FACIT collagen trimer (3); network-forming collagen trimer (6); von-Willerbrand-factor-A-domain-rich collagen trimer (2)
